Gene list: PMC4637303-oncotarget-06-19528-s004.xlsx-g1s Down txt-G2 M ogfod1KD Downregulated Genes
Species: Homo sapiens
Database: Enrichr library Rummagene signatures
Study: PMC4637303
Set type: gene sets mined from supplementary tables of open-access papers
Resource: https://rummagene.com/

Labelled down (47):
ANXA3 ASPM ATP2A2 BUB1 BUB3 CCNA2 CCNB1 CCNB2 CDC20 CDC25C CDCA3 CDCA8 CENPF CHST7 CKS2 DEPDC1 DEPDC1B GAS2L3 GPSM2 GTSE1 HNRNPDL JPT1 KIF11 KIF20A KIF2C
KIF4A KIF4B KPNA2 LRRC20 MKI67 MYO10 NEDD4L NEK2 OIP5 PLK1 PRC1 PTTG1 PTTG2 PTTG3P RACGAP1 SGO2 SPAG5 TACC3 TPX2 UBE2G1 UBE2S USP47
